Organism: Homo sapiens
Source: Harmonizome dataset Pathway Commons Protein-Protein Interactions
Set type: interacting protein
Association: protein-protein associations from low-throughput or high-throughput protein-protein interaction data
Measurement: association by data aggregation

Genes (811):
A1BG, A2M, ABCE1, ACAT1, ACO2, ACOT11, ACP1, ACSM3, ACTC1, ACTG1, ACTR2, ACTR3, ADAMTSL4, ADRA1B, AGA, AGFG1, AHSG, AIMP2, AK2, AKR7A2, ALB, ALDH18A1, ALDOA, ALYREF, AMBP,
AMPD3, ANKH, ANKHD1, ANKRD17, ANP32B, ANXA1, ANXA2, AP1M1, AP2B1, AP2M1, AP2S1, AP4E1, APCS, APOA1, APOA2, APOA4, APOA5, APOB, APOC1, APOC2, APOC3, APOM, APP, APRT, ARCN1,
ARF5, ARFGAP1, ARL2, ARPC4, ASNS, ASPM, ATAD3A, ATM, ATP5F1B, ATP5F1C, ATP5ME, ATP5PO, ATXN2L, BBC3, BDH2, BLVRB, BOLA2, BTF3L4, BUB3, BYSL, C1R, C1S, C3, C4A, C4BPA,
C4BPB, C6, C9, CABLES1, CACNA1I, CACYBP, CAD, CAMTA1, CAPN1, CAPNS1, CAPRIN1, CAPZA1, CAPZB, CBL, CBX3, CCAR1, CCT2, CCT3, CCT4, CCT5, CCT6A, CCT7, CCT8, CD2AP, CD5L,
CDC37, CDC45, CDCP1, CDK1, CEP44, CFB, CFD, CFH, CFL1, CHCHD3, CHD4, CHKB, CHMP2A, CHMP4B, CIRBP, CLCA2, CLIC1, CLTA, CLTC, CLU, CNBP, CNOT1, CNTF, COASY, COL6A6,
COPA, CP, CPSF7, CRB1, CRKL, CROT, CSE1L, CSNK1A1, CSNK2A1, CSNK2B, CST3, CTSB, CTSD, CTSH, CYP2C18, CYP2C8, DARS1, DAZAP1, DBN1, DCC, DCD, DDB1, DDOST, DDX1, DDX17,
DDX18, DDX21, DDX39B, DDX3X, DDX42, DDX5, DECR1, DERL1, DGKG, DHX15, DHX16, DHX30, DIAPH1, DICER1, DIMT1, DMAC2L, DMD, DNA2, DNAJC7, DNM2, DNMT1, DRG1, DUOX1, DYNC1H1, EBNA1BP2,
ECSIT, EDC4, EEF1B2, EEF1D, EEF1E1, EEF2, EFTUD2, EIF2S1, EIF3A, EIF3B, EIF3C, EIF3D, EIF3E, EIF3I, EIF3K, EIF3L, EIF4A1, EIF4A3, EIF4E, EIF4G1, EIF4G2, EIF4H, EIF5B, ELAVL1, EMD,
ENO1, EPN2, EPRS1, EPS15L1, EPYC, ERLIN1, ESD, ESYT1, ETF1, EXOC6, F2, F7, FARSA, FARSB, FASN, FBL, FBXL12, FERMT3, FGA, FGB, FGG, FKBP4, FLNA, FLNB, FLNC,
FN1, FOXG1, FSCN1, FUBP1, FUBP3, FUS, FXYD7, G3BP1, GABBR1, GADD45GIP1, GALK1, GANAB, GAPDH, GARIN5B, GART, GC, GCC2, GCDH, GCN1, GFAP, GFER, GJC2, GLRX3, GNAI3, GNB1L,
GOLGA7, GP1BB, GRAP2, GRB2, GSN, GSTK1, GSTP1, GTF2B, H1-0, H1-10, H1-4, H1-5, H2BC13, H3-4, H4C6, HADHA, HBA2, HBE1, HBG1, HBG2, HBZ, HEATR1, HIKESHI, HIP1, HIP1R,
HK2, HMGA1, HMGB1, HMGB2, HNRNPA0, HNRNPA1, HNRNPA2B1, HNRNPA3, HNRNPAB, HNRNPC, HNRNPD, HNRNPDL, HNRNPF, HNRNPH1, HNRNPH3, HNRNPK, HNRNPL, HNRNPM, HNRNPR, HNRNPU, HP, HP1BP3, HPR, HPX, HRG,
HSD17B10, HSP90AA1, HSP90AB1, HSPA1B, HSPA5, HSPA8, HSPA9, HSPB1, HSPD1, HSPE1, HSPG2, HTRA1, IARS1, IFIT3, IFIT5, IGDCC4, IGF2BP1, IGF2BP2, IGF2R, IGFALS, IGHG1, IGHG2, IGKC, IGLC2, IGLL5,
ILF3, IMMT, INPPL1, IPO5, IPO7, IQGAP1, IQSEC1, IST1, ITGA2, ITGA4, ITGA5, ITGB1, ITGB5, ITIH1, ITIH2, ITIH4, ITSN2, JARID2, KCNMA1, KHSRP, KIAA0232, KIAA0753, KIDINS220, KIF2C, KIFBP,
KIRREL1, KLC1, KLK3, KNG1, KPNA2, KPNB1, KRT1, KRT10, KRT13, KRT14, KRT16, KRT18, KRT19, KRT2, KRT5, KRT6A, KRT6B, KRT8, KRT9, LARP1, LARS1, LAT, LBP, LCAT, LDB3,
LDHA, LDHB, LDLR, LDLRAP1, LGALS1, LIPC, LMNA, LMNB1, LONP1, LOXL4, LPL, LRP1, LRP10, LRP12, LRP2, LRP8, LRPPRC, LRRC59, LSM3, LUM, LYPLA1, LYPLA2, MACF1, MACROD1, MACROH2A1,
MAP2, MAP4, MAPK1, MAPRE1, MAPT, MARS1, MAST1, MATR3, MBNL1, MCM2, MCM3, MCM4, MCM5, MCM6, MCM7, MDH2, MDN1, MDP1, MEMO1, MIA2, MID1IP1, MIEN1, MIF, MRPL19, MRPL22,
MRPL23, MRPL43, MRPS23, MRTO4, MSN, MTHFD1, MTIF3, MTRES1, MTREX, MYBBP1A, MYH10, MYL4, MYLK3, MYO18A, NAA15, NAA38, NACA, NAPA, NAT10, NCOA3, NDUFA2, NDUFB4, NDUFB8, NDUFS1, NDUFS3,
NEFM, NLRC4, NONO, NOP56, NOS3, NPHS1, NPM1, NQO1, NRDC, NSUN2, NT5C, NTPCR, NUCLEOLIN, NUDC, NUDT21, NUP155, NUP205, NUP210, NUP214, NUP93, OBSL1, OPTN, OR2T6, OR3A2, OR8D2,
ORM2, OXR1, PABPC1, PABPC4, PAFAH1B3, PALB2, PARP1, PARP4, PCBP1, PCBP2, PCDH1, PCED1B, PCM1, PCMT1, PDCD10, PDCD4, PDCD6, PDCD6IP, PDE4B, PDHA1, PDZRN4, PEG3, PES1, PF4V1, PFDN2,
PFKL, PFKP, PFN1, PGAM5, PHB1, PHB2, PHC3, PHF5A, PHGDH, PI4KA, PICALM, PIK3R2, PIN1, PKM, PLA2G4F, PLAG1, PLEC, PLEKHA6, PLG, PLTP, PMVK, PNP, PON1, PON3, PPA1,
PPBP, PPIA, PPID, PPIH, PPIL1, PPP1CA, PPP1CB, PPP1CC, PPP2R1A, PPT1, PRAM1, PRDX1, PRDX2, PRDX3, PRDX6, PRKDC, PRMT1, PRMT5, PROS1, PRPF3, PRPF8, PRRC2C, PRSS1, PRSS3, PSEN1,
PSMA1, PSMA3, PSMA4, PSMA5, PSMA6, PSMA7, PSMB1, PSMB2, PSMB6, PSMC5, PSMC6, PSMD11, PSMD12, PSMD13, PSMD2, PSMD9, PSME3, PTBP1, PTGES3, PTPN11, PTPN23, PUM1, PYCR1, QARS, QKI,
QTRT2, RAB10, RAB35, RAB5C, RABGGTB, RAC2, RACK1, RALY, RAN, RANBP1, RANBP2, RANBP3, RAP1B, RARS1, RAVER1, RBM14, RBM3, RBM4, RBMX, RCC2, RESF1, RFC4, RHEB, RLF, RNF32,
RPA1, RPL10, RPL10A, RPL11, RPL12, RPL13, RPL14, RPL15, RPL17, RPL18, RPL18A, RPL19, RPL22, RPL23, RPL23A, RPL26, RPL27A, RPL28, RPL30, RPL31, RPL32, RPL35, RPL36, RPL38, RPL4,
RPL5, RPL6, RPL7, RPL7A, RPL8, RPLP0, RPN1, RPS10, RPS11, RPS13, RPS14, RPS15, RPS15A, RPS16, RPS18, RPS19, RPS2, RPS20, RPS21, RPS23, RPS25, RPS26, RPS27, RPS28, RPS3,
RPS3A, RPS4X, RPS5, RPS6, RPS8, RPS9, RPSA, RSL1D1, RYR2, S100A7, S100A8, SAA2, SAA4, SACS, SAR1B, SART3, SCAF1, SCAP, SCARB1, SCN5A, SCRIB, SDC1, SDCBP, SDHA, SDHB,
SEC24C, SEC31A, SEC61B, SEPTIN7, SERPINA1, SERPIND1, SERPING1, SETX, SF1, SF3B3, SFPQ, SGO2, SH3BP5, SHBG, SLA2, SLC1A5, SLC25A13, SLC25A5, SLC2A1, SLC9A8, SLIRP, SMARCA4, SMARCA5, SNCA, SND1,
SNRNP200, SNRNP70, SNRPA1, SNRPD1, SNRPD2, SNRPF, SNU13, SNX3, SORBS3, SORL1, SPAST, SPATA31A7, SPTBN1, SPTLC2, SRI, SRM, SRP14, SRP9, SRSF1, SRSF6, SRSF9, SSRP1, ST13, STAT5B, STIP1,
STMN1, STOM, STON2, SUGT1, SULT1A2, SYK, SYNCRIP, TAGLN2, TARDBP, TARS1, TBC1D15, TCERG1, TCP1, TFAM, TFRC, THRAP3, TIA1, TIAL1, TIAM1, TIMM29, TLN1, TLN2, TMCC2, TMPO, TNPO1,
TOMM34, TOP1, TOP2A, TPR, TRAP1, TRAPPC11, TRIM28, TRIM33, TSC22D1, TSLIG1, TTC9C, TTLL12, TTN, TTPAL, TTR, TUBB, TUBB4B, TUBB6, TUFM, TXN, TYMS, TYRO3, U2AF2, UBAP2L, UBC,
UBE2L3, UBE2M, UBL5, UCK2, UFM1, UPF1, UTP18, VAMP8, VARS1, VASP, VCAM1, VCL, VCP, VDAC1, VDAC2, VIM, VLDLR, VPS35, VTA1, VTN, WDR36, XPO5, XRCC5, XRCC6, YARS1,
YBX1, YES1, YTHDF2, YWHAB, YWHAE, YWHAG, YWHAZ, ZNF232, ZNF292, ZNF558, ZYX

Gene set: APOE
apolipoprotein E. The protein encoded by this gene is a major apoprotein of the chylomicron. It binds to a specific liver and peripheral cell receptor, and is essential for the normal catabolism of triglyceride-rich lipoprotein constituents. This gene maps to chromosome 19 in a cluster with the related apolipoprotein C1 and C2 genes. Mutations in this gene result in familial dysbetalipoproteinemia, or type III hyperlipoproteinemia (HLP III), in which increased plasma cholesterol and triglycerides are the consequence of impaired clearance of chylomicron and VLDL remnants. Alternative splicing results in multiple transcript variants. [provided by RefSeq, Nov 2014] (NCBI Entrez Gene Database, 348)
Link: http://www.ncbi.nlm.nih.gov/gene/348
